Phenotype: abnormal response to nerve crush injury
Species: Mus musculus
Database: Mouse Genome Informatics, Mammalian Phenotype annotations of single-gene genotypes
Description: any anomaly in the response of a nerve or nerves to compression induced injury
Identifier: MP:0014648
Parent terms: is a abnormal nervous system physiology; is a abnormal response to injury

Genes whose perturbation gives this phenotype (1):
- Serpine2 (serine (or cysteine) peptidase inhibitor, clade E, member 2): Serpine2<tm1Dmn>/Serpine2<tm1Dmn> PMID:17409231
